Organism: Mus musculus
Source: MSigDB 2026.2.Mm, Mammalian Phenotype Ontology

Members (6):
Adgra2 Eng Flt4 Gne Pik3ca Zmiz1

Gene list: MP_ABNORMAL_PERINEURAL_VASCULAR_PLEXUS_MORPHOLOGY
any structural anomaly of the capillary bed that initially surrounds the relative avascular brain and spinal cord; the perineural vascular plexus (PNVP) is the precursor to the blood brain barrier formed by angioblasts which migrate away from somites and is recruited to surround the neural tube in response to VEGF; vascularization of the brain and spinal cord occurs via angiogenesis as sprouting vessels from the PNVP invade the neuroepithelium and grow inward toward the ventricular lumen
Exact source: MP:0012732
